Organism: Homo sapiens
Source: DIANA-TarBase v9

Targets supported by HITS-CLIP (142):
HBP1 ILRUN MGAT5B ZFHX2 AFDN DYNC1H1 FAM117B RAB21 ZBTB48 PRKAA1 ARPC2 TEX10 TGFBR1 SEC61G ARHGAP29 AP2B1 SAMSN1 PHLPP2 PALM2AKAP2 FLRT2 PFKFB3 CEBPD H2BC9 PPM1A ACSL3
ZBTB21 RASD1 CD2AP SLC9A6 HCFC1 RPS23 BECN1 PRPF38B IKZF5 SUCO OGT SETBP1 SESN3 NFATC3 ZNF362 AKAP13 SYNE1 PEX5L ERVK3-1 LRRTM2 SETD5 YIPF3 SLITRK5 TMEM184B VPS13D
PSMD11 STAM PSEN2 DNAJB9 INTS4 SLC25A24 KGD4 CELSR3 IGF1R RNF146 TMEM106B SREBF2 TUBB2A HTT ENSG00000288674 MID1IP1 CCND2 MEX3A STK38 SPECC1L OST4 MT-CO3 ENSG00000285901 ZMIZ1 TNRC6B
SPECC1L-ADORA2A HSPA8 CHL1 UBR4 SLC71A1 VAV2 VCPIP1 HELZ ENSG00000283761 TRAPPC1 CLEC16A ALG3 MAP2 PPFIA2 SRRM2 EXOC7 ARHGEF40 USP24 ALDH1A3 GIGYF2 ILK CBX1 ADAM22 CEP95 FLNB
MARK1 KDM3B CADM2 SLC7A1 NOTCH2 CALM1 ZCCHC3 FOXJ3 ARMCX2 PRKD3 H2BC21 TAOK3 EXOC8 PLEKHA6 SLC30A5 UBL7 STMN2 OGA DST COL11A1 GSPT2 POU3F2 ENSG00000283515 EIF3A VLDLR
DDX60L CHST9 TNR SLFN5 CACNB2 PRUNE1 SF3B4 SCO2 SON CAP1 SLC20A1 ZEB2 PDIA3 RWDD4 ARID1A STXBP1 MEGF9

microRNA: hsa-miR-6514-5p
